fat-soluble vitamin biosynthetic process
Arabidopsis thaliana, Gene Ontology annotations

The chemical reactions and pathways resulting in the formation of any of a diverse group of vitamins that are soluble in organic solvents and relatively insoluble in water.

Identifier: GO:0042362
Synonyms: fat-soluble vitamin anabolism; fat-soluble vitamin biosynthesis; fat-soluble vitamin formation; fat-soluble vitamin synthesis
Parent terms: is a vitamin biosynthetic process
Child terms with annotated genes: vitamin E biosynthetic process (10); vitamin K biosynthetic process (11)
Aspect: biological process
Evidence codes: TAS traceable author statement

Genes annotated directly (1):
- HPT1 (homogentisate phytyltransferase 1): acts upstream of or within, TAS PMID:11706191

Further genes annotated to more specific terms (19):
AAE14 ABC4 APG1 AT1G74470 AT1G78620 AT5G39220 DHNAT1 DHNAT2 ECHID EDS16 G-TMT ICS2 MENG NDC1 PDS1 PHYLLO TAT7 VTE1 VTE5
